# protein localization to ciliary inversin compartment

Organism: Mus musculus
Source: Gene Ontology annotations
Aspect: biological process
Evidence codes: IBA biological aspect of ancestor; IMP mutant phenotype

A process in which a protein is transported to, or maintained in, a location within a ciliary inversin compartment.

Genes annotated directly (1):
- Invs (inversin): acts upstream of or within, IMP (occurs in metanephros; has input Nek8) PMID:29395339; IMP (occurs in metanephros; has input Nphp3) PMID:29395339; IMP (occurs in metanephros; has input Anks6) PMID:29395339 | involved in, IBA

Identifier: GO:1904108
Synonyms: protein localisation in ciliary inversin compartment; protein localisation to ciliary inversin compartment; protein localization in ciliary inversin compartment
Parent terms: is a protein localization to cilium
